Glucose transporter type 4 (SLC2A4)
Therapeutic Target Database, clinical trial target

Gene: SLC2A4
Synonyms: Solute carrier family 2, facilitated glucose transporter member 4; Glut4 protein; Glucose transporter type 4, insulin-responsive; GLUT4; GLUT-4
Class: Major facilitator
Function: Insulin-regulated facilitative glucose transporter.

Drugs by highest clinical status
Phase 1: DS-1150b (modulator)
